Nkx6-1 (NK6 homeobox 1) (part 2 of 2)
Mus musculus, UniBind robust binding sites

Method: ChIP-seq peaks with a well-placed motif match, within 1000 bases of a transcription start site; from most of the collection's experiments

Genes with a site, most supported first, continued:
Gm28676, Nrxn1, 4930480K15Rik, Adcyap1, Gm1976, Crem, Cul2, Mtpap, Svil, Arhgap12, Epc1, Gm18763, Wac, ENSMUSG00000117505, Gm7523, ENSMUSG00000058567, Abhd3, 4930563E18Rik, Mib1, ENSMUSG00000117536, Zfp521, Kctd1, Cdh2, Ttr, Gm16090,
Gm10269, Nol4, ENSMUSG00000114088, Mapre2, Zfp24, Galnt1, Fhod3, ENSMUSG00000054745, ENSMUSG00000117473, Pik3c3, Rit2, Gm26658, Gpr17, Gm16344, Ercc3, Wdr36, Apc, Nme5, Brd8, Kif20a, Fam53c, Etf1, Lrrtm2, Gm50145, Paip2,
Mzb1, Cxxc5, Gm41693, Sra1, Tmco6, ENSMUSG00000065145, Pcdha9, Taf7, 3222401L13Rik, Pcdhga5, Pcdhgc3, Pcdhgc4, Diaph1, Ndfip1, Fgf1, Arhgap26, Gm15336, Kctd16, Lars1, Tcerg1, ENSMUSG00000084959, Ythdc2, Kcnn2, ENSMUSG00000098284, Ccdc112,
Fem1c, Gm50086, Gm33732, Gm50366, Gramd2b, C330018D20Rik, Rps14, ENSMUSG00000093026, Mir378a, Gm19076, Gm50354, Gm50353, Nedd4l, ENSMUSG00000114210, Oacyl, Gm50118, Gm9926, Gnal, ENSMUSG00000117891, Dynapl1, Poli, Mbd2, Me2, ENSMUSG00000118311, Smad2,
Katnal2, Atp5f1a, Haus1, Setbp1, Gm41790, Gm30889, Zfp516, Gm50415, Tshz1, Dipk1c, Cyb5a, ENSMUSG00000118352, Rttn, Mir6359, Tmx3, Gm45871, Ppp6r3, Grk2, 2010003K11Rik, LOC132660285, Snx32, Gm16538, ENSMUSG00000043488, Neat1, Tigd3,
Cdca5, Zfpl1, Ehd1, Gm14963, Nrxn2, Esrra, Plcb3, Rtn3, Plaat3, ENSMUSG00000118312, Zbtb3, Mta2, ENSMUSG00000114220, Tmem138, Cyb561a3, Vps37c, Tmem109, Oosp3, Or10v1, Or4d10b, Cntf, Tle4, Mir496b, Gna14, ENSMUSG00000098298,
1110059E24Rik, Abhd17b, Trpm3, Gm22506, Gm50136, Mir1192, Ptar1, Kank1, Smarca2, ENSMUSG00000092617, Glis3, Slc1a1, Cd274, A930007I19Rik, Cstf2t, Atad1, Rnls, Lipa, Ifit3b, Pank1, A830019P07Rik, Pcgf5, Tnks2, ENSMUSG00000080544, A330032B11Rik,
Sorbs1, Aldh18a1, Gm27042, Zfp518a, Mir8092, Tm9sf3, Lcor, Arhgap19, Rrp12, Slc25a28, BC037704, Gm50334, Mir6405, Npm3, Gm15491, Ldb1, Nolc1, Slc68a1, Actr1a, Neurl1a, ENSMUSG00000086121, ENSMUSG00000089004, Ins1, Gm30381, Add3,
Smc3, Gm50402, Shoc2, Bbip1, Tcf7l2, Gm31912, Emx2, Emx2os, Eif3a, Acbd7, Meig1, Cdnf, Msantd7, Hspa14, Gm37107, Prpf18, ENSMUSG00000025783, Cacnb2, Arl5b, Nsun6, Skida1, Mir7655, Mllt10, Commd3, Etl4,
Enkur, Thnsl1, Gm13327, Psd4, Gpsm1, Sec16a, 0610009E02Rik, Abo, Tsc1, Setx, Rapgef1, Prrt1b, Sptan1, Zdhhc12, Tbc1d13, Dolpp1, Cstad, Plpp7, Pomt1, ENSMUSG00000086216, Swi5, Slc25a25, Gm13537, Pbx3, Psmd5,
Mrrf, Rbm18, ENSMUSG00000108210, ENSMUSG00000085201, Nr6a1, Rnd3, Nr4a2, Cytip, Acvr1, Upp2, Ccdc148, Dapl1, Tank, Tbr1, Gm13564, Gcg, Ifih1, Scn1a, ENSMUSG00000085386, ENSMUSG00000109667, Gm38377, G6pc2, Gm13613, Fastkd1, Dync1i2,
Slc25a12, Itga6, Gm13746, Rapgef4, ENSMUSG00000086546, Wipf1, Mir10b, ENSMUSG00000100303, Zfp385b, Cwc22, Itprid2, Dnajc10, ENSMUSG00000086436, Gm13686, Gm13684, Btbd18, Med19, Tmx2, Gm28635, Slc43a1, Or5m13b, Or8k22, Or8k33, Or12e14, Or4c12,
Fnbp4, Mtch2, Madd, ENSMUSG00000087018, Mapk8ip1, ENSMUSG00000075020, Gm10801, Traf6, Prr5l, Cat, Gm13996, Tcp11l1, Depdc7, Prrg4, Paupar, Immp1l, ENSMUSG00000077480, Gm20638, Lpcat4, Emc4, G630016G05Rik, ENSMUSG00000086328, Ccdc32, Vps18, Ino80,
Ehd4, Tmem62, ENSMUSG00000105465, Gm23858, Ppip5k1, Pdia3, Catsper2, Hypk, Serinc4, Mfap1b, Ctdspl2, Cops2, Galk2, Trpm7, Bub1, Acoxl, ENSMUSG00000109931, Gm14011, Zc3h8, Zc3h6, Polr1b, Ckap2l, Gm14023, F830045P16Rik, Snrpb,
Dnaaf9, Cenpb, Cdc25b, Ap5s1, Prnp, Prn, Slc23a2, Chgb, Crls1, Gm14104, Gm36967, Snap25, Mkks, Slx4ip, Gm56450, Btbd3, Flrt3, Pcsk2, Pcsk2os1, Dstn, Dtd1, A930019D19Rik, Xrn2, 3300002I08Rik, Apmap,
Trib3, Mcts2, Ttll9, Xkr7, Tm9sf4, Pofut1, Plagl2, Asxl1, 2500004C02Rik, ENSMUSG00000079001, Mapre1, Cdk5rap1, Cbfa2t2, Raly, Eif2s2, Ncoa6, Acss2, Edem2, Eif6, Gm16098, Nfs1, Romo1, Rbm39, ENSMUSG00000087323, Blcap,
Vstm2l, Zhx3, Gm14255, Ift52, Gm14254, Gdap1l1, ENSMUSG00000053353, Serinc3, 0610039K10Rik, Wfdc16, Ube2c, ENSMUSG00000086453, Acot8, Zswim3, Trp53rka, Gm11460, ENSMUSG00000085618, ENSMUSG00000088926, Znfx1, Zfas1, Gm25878, ENSMUSG00000098430, Rnf114, A530013C23Rik, ENSMUSG00000080415,
Dok5, Rtf2, LOC118568483, Rae1, Nelfcd, Lsm14b, Gmeb2, C230057A21Rik, Tpd52, Gm16337, Impa1, Mir124a-2, Mtfr1, Gyg1, Gm31693, Naaladl2, Nlgn1, ENSMUSG00000105670, Pld1, Tnik, Mir466q, Slc2a2, 1700112D23Rik, Gm33051, Mynn,
Slc7a14, Kcnmb2, Mfn1, Gm37640, Actl6a, Fxr1, Gm43077, ENSMUSG00000092242, ENSMUSG00000093499, Anxa5, 1810062G17Rik, Mir7009, Gm42753, Gm20755, ENSMUSG00000106485, Hspa4l, Larp1b, Gm22043, Gm37533, Elf2, Gm38252, ENSMUSG00000104339, Maml3, Gm30074, ENSMUSG00000106270,
Ufm1, Trpc4, Tm4sf4, Gm26671, Med12l, P2ry12, Igsf10, Gm38186, Gm37771, Mbnl1, Rap2b, Gm37696, Gm9701, Gm16129, Slc33a1, Ssr3, ENSMUSG00000048916, 4931440P22Rik, Rsrc1, Gfm1, Lxn, Kpna4, Ppm1l, Serpini1, Pdcd10,
Gm37685, Tmem144, Gm37892, Gria2, ENSMUSG00000056023, Ctso, Asic5, Map9, Mnd1, ENSMUSG00000074513, Cd1d1, Crabp2, Sema4a, Khdc4, Gm43714, ENSMUSG00000084433, Gba1, Flad1, Pmvk, Kcnn3, Il6ra, Gm42809, Rab13, Slc39a1, Npr1,
Gm43595, Tchh, Them4, Rorc, Tdrkh, ENSMUSG00000097515, Gm42463, Pogz, Tnfaip8l2, Golph3l, Gm42671, Ensa, Otud7b, Mtmr11, Bola1, H2ac21, Gm15444, H3c13, ENSMUSG00000064796, Terc, ENSMUSG00000094812, Rbm8a, 6330549D23Rik, Acp6, Bcl9,
Or13l2, Sec22b, Gm15999, Gm42820, Hao2, Igsf3, Tspan2, Tspan2os, Nras, Bcas2, Magi3, Gm43848, ENSMUSG00000104835, ENSMUSG00000000562, ENSMUSG00000074344, A630076J17Rik, Csf1, Gm12524, Celsr2, Gm43435, Tmem167b, Clcc1, Amy1, ENSMUSG00000104607, Palmd,
4930455H04Rik, ENSMUSG00000097311, Gm37773, Alg14, A530020G20Rik, Gm43607, Gm42777, Abcd3, Fnbp1l, Usp53, Gm43009, Gm42514, Gm42973, Ank2, Neurog2, ENSMUSG00000106437, Gm22293, Pla2g12a, Sec24b, Gm43522, Gm43524, Gm42874, Tet2, Gm42567, Gm30648,
Cxxc4, Mir1895, ENSMUSG00000097911, ENSMUSG00000097031, Ppp3ca, Mir6380, Trmt10a, Mttp, Adh1, Tspan5, Pdlim5, Pkn2, Gm43646, 9530052C20Rik, ENSMUSG00000105146, Prkacb, Dnajb4, Nexn, Zzz3, Rabggtb, ENSMUSG00000064731, ENSMUSG00000065463, Gm24494, Gm43400, Cryz,
Tyw3, ENSMUSG00000118443, Negr1, ENSMUSG00000085084, Gm42942, ENSMUSG00000086708, Lrrc7, Wls, Sdcbp, ENSMUSG00000086052, Chd7, Asph, ENSMUSG00000085558, Fsbp, Pdp1, 1700123M08Rik, Triqk, Runx1t1, Otud6b, Calb1, Nbn, Osgin2, Gm11861, Cngb3, Ccnc,
Usp45, Pnisr, Faxc, Fbxl4, Klhl32, Casp8ap2, Akirin2, Lingo2, Tmem215, 4933428C19Rik, Vcp, Unc13b, Ccdc107, Rmrp, Gm12492, Shb, Tmod1, Coro2a, ENSMUSG00000084199, Erp44, Invs, Plppr1, Fsd1l, Zfp462, ENSMUSG00000081504,
ENSMUSG00000099002, Gm25053, Lpar1, Gm12529, Ptbp3, Hsdl2, Slc31a2, Slc31a1, Prpf4, Cdc26, Orm1, Atp6v1g1, Tlr4, Mpdz, ENSMUSG00000083385, Gm11268, ENSMUSG00000096801, Gm11414, Gm27046, Slc24a2, Mllt3, Klhl9, Gm26566, ENSMUSG00000094498, Gm13283,
Gm13284, Gm13277, Mir31, Cdkn2b, Gm12655, Hook1, 9530080O11Rik, Nfia, Usp1, Atg4c, ENSMUSG00000084478, E130102H24Rik, Dnajc6, Leprot, Pde4b, Sgip1, Dynlt5, Gm12710, Dab1, ENSMUSG00000086172, Tceanc2, Dio1, ENSMUSG00000082279, 4933424M12Rik, Zyg11b,
Kti12, 8030443G20Rik, Ttc39a, Ttc39aos1, Gm12830, Cmpk1, Gm24045, Rad54l, Tspan1, ENSMUSG00000028698, Tmem69, Tesk2, ENSMUSG00000088845, ENSMUSG00000094405, Gm12828, Gm12868, Ctps1, Zfp69, Trit1, Macf1, ENSMUSG00000087307, Mycbp, ENSMUSG00000086087, 1700021L23Rik, Yrdc,
1110065P20Rik, 2610028E06Rik, Eva1b, Trappc3, Zmym6, A3galt2, Ccdc28b, Epb41, ENSMUSG00000070717, ENSMUSG00000077323, Gm28872, Snora44, ENSMUSG00000064949, Snora16a, Snhg12, ENSMUSG00000105911, Sesn2, Rpa2, Ahdc1, Gpatch3, Arid1a, Cnksr1, Pdik1l, Aunip, Tmem50a,
Syf2, Clic4, Gm15979, Rcan3, Nipal3, Ifnlr1, Hnrnpr, ENSMUSG00000082711, C1qa, ENSMUSG00000092848, ENSMUSG00000093294, ENSMUSG00000080806, Rap1gap, Rap1gapos, Pink1, ENSMUSG00000098364, Camk2n1, Pla2g2d, Rnf186, Micos10, ENSMUSG00000087646, Gm13027, Gm13029, Rcc2, Gm22039,
Vps13d, Gm13203, Camta1, Arhgef16, Pank4, Ttll10, Gm13648, Krit1, Gm43111, Steap2, Gm43219, Steap1, Gm23838, Adam22, Elapor2, Gm15734, Sema3a, Gm42446, Gm42445, Gm26954, Cd36, Gnat3, Magi2, Gm29254, Orc5,
6030443J06Rik, Srpk2, Pus7, Snhg26, Abcb8, Slc4a2, Smarcd3, Nub1, Rheb, Gm18343, Insig1, Gm26608, Cnpy1, Rnf32, Mnx1, Eif2b4, Snx17, Fndc4, Gm43313, Gm50482, Gm43692, Maea, Fam53a, ENSMUSG00000097271, Lrpap1,
4930478P22Rik, Tada2b, Cfap184, Gm42507, Gm43806, Gm16223, Gm42552, Gm7854, Gm42555, Gm42984, Gm36017, ENSMUSG00000106469, Kcnip4, 8030423F21Rik, Zcchc4, 5033403H07Rik, ENSMUSG00000077696, Cckar, Gm43781, Gm42486, Dthd1, Tbc1d1, Klf3, ENSMUSG00000097640, ENSMUSG00000106205,
Tlr1, Ube2k, N4bp2, ENSMUSG00000106978, Gm43323, ENSMUSG00000106706, Limch1, Bend4, ENSMUSG00000097840, ENSMUSG00000106832, ENSMUSG00000094435, Gm43842, ENSMUSG00000106136, 1700019F05Rik, Usp46, Lnx1, ENSMUSG00000085657, Chic2, Gm43102, Gm28865, ENSMUSG00000083152, Gm43658, Ythdc1, Ugt2b34, Ugt2b37,
Ugt2b38, Sult1d1, ENSMUSG00000094386, Dck, Gc, Ankrd17, Rassf6, Thap6, Cdkl2, Uso1, Shroom3, Septin11, Gm43173, Ccng2, Cnot6l, ENSMUSG00000106263, Gm43147, Bmp2k, Gm9484, Paqr3, ENSMUSG00000089809, Gm38413, Vamp9, Gm17092, Hnrnpd,
Cops4, ENSMUSG00000087786, Mrps18c, Helq, Gm43511, Arhgap24, Mapk10, Ptpn13, Aff1, Klhl8, Hsd17b11, ENSMUSG00000105615, Gm26519, Lrrc8d, Gm43817, Gm43592, Gm9850, Mtf2, Idua, Slc26a1, Gm35315, Ankle2, ENSMUSG00000104970, Fbrsl1, Gm42596,
Pus1, Gm42778, Mn1, Gm43119, C130026L21Rik, Lhfpl7, Svop, Kctd10, Ube3b, Gm57857, Pop5, Prkab1, Hspb8, ENSMUSG00000086047, Pebp1, Gm43051, Ddx54, Rita1, Gm43068, Gm42930, Trafd1, Gm42020, Pheta1, ENSMUSG00000104719, Ppp1cc,
Gm43360, Atp2a2, Ift81, Camkk2, Gm43684, Setd1b, Bcl7a, ENSMUSG00000087336, Gm42908, Kmt5a, Snrnp35, Tctn2, Ncor2, Dhx37, Gm43752, Gm42952, ENSMUSG00000105271, Rimbp2, ENSMUSG00000060419, Mmp17, Asl, Kctd7, Gm43018, Gm43188, Castor2,
Gtf2ird2, Mettl27, Abhd11, Gm43372, Mlxipl, Bcl7b, Hip1, Hspb1, Cux1, 4933404O12Rik, Plod3, Znhit1, Agfg2, Mepce, Zcwpw1, Zkscan1, Zscan21, Cops6, Ap4m1, Mcm7, Cnpy4, Taf6, Pdgfa, Get4, Gpr146,
Gna12, Tnrc18, Rnf216, Fam220a, Smim10l3, Tecpr1, Gm43267, Zkscan14, Zkscan5, Lnx2, Polr1d, Pdx1, Ubl3, 2210417A02Rik, ENSMUSG00000087647, Uspl1, Mm2pr, ENSMUSG00000107317, Tex26, Wdr95, B3glct, Gm42558, Gm42557, Gm23641, ENSMUSG00000106692,
ENSMUSG00000097321, Vps50, Peg10, Mios, Glcci1, Nxph1, Gpr85, Smim30, 1110019D14Rik, Foxp2, Gm36406, Met, Gm26738, Lsm8, Iqub, Snd1, Gm37978, LOC118567373, Impdh1, Calu, Atp6v1f, Cep41, Lncpint, 2210408F21Rik, Gm43154,
Gm13853, Akr1b1, Slc23a4, Stmp1, Trim24, Zc3hav1, Ubn2, Fmc1, ENSMUSG00000102988, 2010310C07Rik, Tcaf2, Gm43869, ENSMUSG00000107414, Gm43882, Gm43880, Gm6352, Fam221a, C530044C16Rik, Snx10, ENSMUSG00000085412, ENSMUSG00000098536, ENSMUSG00000098749, ENSMUSG00000099068, Jazf1, Scrn1,
Plekha8, Znrf2, Pde1c, Vmn1r11, Herc3, ENSMUSG00000082115, Serbp1, Igkv1-131, ENSMUSG00000105862, Eif2ak3, Thnsl2, Polr1a, Ptcd3, Retsat, Elmod3, Gm15402, Pcgf1, Mthfd2, Gm43890, Tet3, B230319C09Rik, Stambp, Paip2b, Cct7, Pradc1,
Alms1, Gm43588, Tprkb, Nat8f1, Add2, Tia1, Pcbp1, 1600020E01Rik, Gm44292, Gm44418, Copg1, Ruvbl1, Sec61a1, Gm44430, Kbtbd12, Abtb1, Gm15612, Gm44204, Klf15, Prickle2, Tmf1, ENSMUSG00000094510, Mitf, Gm44044, Shq1,
Rpl36-ps12, Gm17055, Gm44167, Atp2b2, Gm44079, Tsen2, Mkrn2os, Mbd4, Ift122, Tmcc1, Washc2, 9530062K07Rik, Zfand4, Or6d15, Depp1, Hnrnpf, Gm43863, Csgalnact2, Cacna1c, Rad52, ENSMUSG00000097831, Clstn3, C1rl, Lrrc23, Cdca3,
Usp5, Mlf2, Ing4, Gm44597, Chd4, Mir7045, Iffo1, BC064078, Gabarapl1, ENSMUSG00000097675, Ybx3, Gm43982, Bcl2l14, Borcs5, Dusp16, Lockd, Wbp11, BC049715, ENSMUSG00000107734, Strap, Lmo3, 4922502N22Rik, Pik3c2g, Gm11077, Iapp,
5330439B14Rik, Bhlhe41, Sinhcaf, Tfpt, Prpf31, Rps9, Dnaaf3, Ube2s, U2af2, Gm45133, Zfp444, Rps5, Bicra, Dhx34, Strn4, Dact3, 9330104G04Rik, Ccdc61, ENSMUSG00000097266, Polr1g, Relb, Tomm40, Cblc, Pvr, ENSMUSG00000090075,
Rpl7a-ps8, Zfp108, Smg9, Dmrtc2, Lypd4, Gsk3a, Lipe, 4732471J01Rik, Bckdha, Exosc5, ENSMUSG00000108413, Shkbp1, Sptbn4, Hipk4, Akt2, Eid2, Eid2b, Pak4, Samd4b, Hnrnpl, Gm44702, Psmd8, Zfp27, Zfp74, ENSMUSG00000063623,
Zfp568, ENSMUSG00000109467, Cox6b1, Ffar2, Lsr, Fam187b, Cebpg, ENSMUSG00000108333, Gm35611, Ankrd27, Rgs9bp, ENSMUSG00000093359, Gm38285, Uri1, Zfp939, ENSMUSG00000046372, 4933402C06Rik, AI987944, Gm17102, AW146154, Gm20449, 2610021A01Rik, Zfp976, Zfp975, Zfp936,
Etfb, Etfbl, Gm44816, Syt3, Vrk3, Zfp473, Ptov1, Rras, Rpl13a, Nucb1, Sphk2, Rpl18, Lmtk3, Gm45486, Tsg101, Gm45235, Svip, Nipa2, ENSMUSG00000087178, Rps12l1, Nipa1, Herc2, Gm34121, Mir344, A230057D06Rik,
Mir344g, A330076H08Rik, ENSMUSG00000094304, ENSMUSG00000095154, Chrna7, Otud7a, 4930554H23Rik, Klf13, Mtmr10, Fan1, Nsmce3, Gm44794, 1810008I18Rik, Adamts17, Lysmd4, 1700112J16Rik, Gm34664, Rpl17-ps10, Gm30075, Chd2, Gm44738, Gm7580, Arpin, Zfp710, Crtc3,
Iqgap1, Rpl7a-ps9, Ap3b2, Hdgfl3, Gm20744, Gm10610, Stard5, Gm16638, Tlnrd1, Zfand6, 2610206C17Rik, Tmem135, Hikeshi, Picalm, 2310010J17Rik, Gm45222, Ccdc89, Gm45159, Gm45161, Fam181b, ENSMUSG00000054061, Emsy, Uvrag, Gm45185, Gm44571,
Coa4, Gm44648, Inppl1, Pgap2, Nup98, Or52ab7, Smpd1, Apbb1, Ipo7, Zfp143, ENSMUSG00000073867, Wee1, ENSMUSG00000099803, Mical2, ENSMUSG00000085049, Tead1, ENSMUSG00000088671, Far1, Rras2, Gm34225, Plekha7, Coq7, 4930505K13Rik, Polr3e, ENSMUSG00000053358,
1700025J12Rik, 4933432K03Rik, Dctn5, Palb2, Plk1, ENSMUSG00000086942, ENSMUSG00000108708, Tnrc6a, Spns1, Ino80e, Hirip3, Sez6l2, Asphd1, Cd2bp2, Zfp747l1, Zfp764, Zfp689, B130055M24Rik, Prr14, Rnf40, Cfap119, Sec23ip, Gm44672, ENSMUSG00000108504, Gm45719,
Acadsb, Ikzf5, Fam53b, Zranb1, Gm45671, Mki67, ENSMUSG00000109834, Echs1, Zfp941, Bet1l, Ric8a, Gm45785, Rassf7, Gatd1, Tspan4, Polr2l, Brsk2, Krtap5-26, Ins2, Kcnq1ot1, Nap1l4, Ccnd1, Vmn2r-ps88, Trappc5, Gm45231,
Map2k7, Gm49320, Shcbp1, ENSMUSG00000108941, Gm45074, Gm44800, ENSMUSG00000109029, Naxd, Ing1, Arhgef7, Gm45560, Mcf2l, ENSMUSG00000086770, Mir9768, Gm17022, Cdc16, Coprs, Fbxo25, Gm21769, 6820431F20Rik, Defb1, Smim19, Slc20a2, Adam9, Tacc1,
Kcnu1, Rnf170, Hook3, Gm45692, ENSMUSG00000109603, Gm45490, Gm8168, Gsr, Rbpms, Gm45817, Gm45350, ENSMUSG00000110178, Dusp4, Gm35021, G630064G18Rik, B430010I23Rik, Mtus1, ENSMUSG00000085445, Sorbs2, Pdlim3, Lrp2bp, Snx25, Slc25a4, Stox2, Ing2,
ENSMUSG00000074357, Tenm3, Spcs3, Wdr17, Fbxo8, Cep44, Sap30, Gm45360, Clcn3, Palld, Anxa10, Cpe, Marchf1, Nat2, Zfp869, Zfp963, Zfp866, Gm20422, Mir7066, Tmem161a, Lsm4, Rpl18a, ENSMUSG00000101854, Gm35256, Dda1,
Tpm4, Rab8a, Gm16091, Tom1, Gm45822, Lsm6, Elmod2, Or10k2, Tecr, Mir8111, ENSMUSG00000074215, Dcaf15, Zswim4, Yju2b, Trmt1, Rad23a, Get3, Lonp2, Gm27168, Cbln1, Gm2694, Cnep1r1, Cyld, ENSMUSG00000110274, Gm45909,
Gm45727, Amfr, Nudt21, Ogfod1, Nup93, Herpud1, Psme3ip1, Rspry1, Arl2bp, Gm31036, Gm45853, Cmtm4, Dync1li2, ENSMUSG00000110630, E2f4, Zdhhc1, Ctcf, Agrp, Gm5914, Pskh1, ENSMUSG00000054069, ENSMUSG00000060019, Sntb2, Vps4a, Gm16208,
Gm25321, Gabarapl2, Mon1b, 4933408N05Rik, Zdhhc7, A130014A01Rik, Mir7687, 1700016A09Rik, ENSMUSG00000097702, ENSMUSG00000110631, ENSMUSG00000097812, Galns, Mir6396, ENSMUSG00000065915, Rpl13, ENSMUSG00000064450, Spire2, Pcnx2, Itgb1, Zfp1006, Cwf19l2, Mir5618, Birc2, Birc3, Cep126,
Maml2, ENSMUSG00000111097, Ankrd49, Mre11a, Cep295, ENSMUSG00000090602, Zfp426, Fbxl12, Ubl5, Cdkn2d, Smarca4, Prkcsh, Odad3, Elof1, ENSMUSG00000111856, Gm17545, Gm18377, Gm15606, Ntm, Nfrkb, Gm47777, ENSMUSG00000089465, Fez1, Robo3, Vwa5a,
Or8g30, ENSMUSG00000111622, AW551984, Gramd1b, Gm35177, Gm48294, Hspa8, Jhy, Mir100hg, Arhgef12, Oaf, D630033O11Rik, A030010E16Rik, Nectin1, Cbl, Dpagt1, H2ax, ENSMUSG00000105072, Gm48853, Gm47204, Tmem25, Gm48702, Ttc36, Ube4a, Fxyd6,
Cep164, Pafah1b2, Sik3, Bud13, Gm47160, Cadm1, Il18, Dixdc1, Alg9, Pou2af2, Zc3h12c, Ddx10, Exph5, 4930550C14Rik, Acat1, Gm22304, Cul5, Tnfaip8l3, Sh2d7, Idh3a, Mir5710, Ireb2, Neil1, Ccdc33, Gm47174,
Gm47271, Rps11-ps1, Hexa, Celf6, Gm20275, Lrrc49, Gm34105, Rplp1, Glce, Mir5133, Anp32a, Pias1, Map2k5, Dis3l, Dennd4a, Parp16, ENSMUSG00000095738, Ubap1l, Zfp609, Csnk1g1, Gm28195, Gm47169, Gm24615, Rnf111, ENSMUSG00000096160,
Aldh1a2, Tcf12, Gm18014, Nedd4, Filip1, Senp6, Myo6, Gm2109, Gm26126, Tent5a, Ibtk, ENSMUSG00000103715, Dop1a, Gm38230, Snx14, ENSMUSG00000094179, ENSMUSG00000094263, Snhg5, Gm26461, Tmed3, 4930524O08Rik, Mir6386, Gm5370, Slc9a9, Xrn1,
ENSMUSG00000097777, Atp1b3, ENSMUSG00000101209, Slc25a36, ENSMUSG00000104167, Dbr1, Stag1, Ppp2r3a, ENSMUSG00000101001, Ryk, Atp2c1, Col6a6, Acy1, Dcaf1, Cish, Hyal1, Rbm6, Gm23856, Ip6k1, Gm38134, Slc25a20, Ip6k2, Gm23034, Plxnb1, Mir6236,
Lrrfip2, Pdcd6ip, Clasp2, Ubp1, Fbxl2, Glb1, Tmppe, Ctdspl, Gm2415, Gm16295, Acaa1a, Acvr2b, Exog, 4930516B21Rik, Slc25a38, Ss18l2, Abhd5, Tcaim, Zfp445, Sacm1l, Ccr9, Slc6a20a, Gm17200, Ppp2r3d, Gm21836,
Clcn5, Ccdc22, Gm36995, Tfe3, Gripap1, Kcnd1, Otud5, Pqbp1, Timm17b, Pcsk1n, Rbm3, Rbm3os, Ebp, Rpgr, Usp9x, Ddx3x, Rp2, Jade3, Uba1, Cdk16, Steep1, Rpl39, Lamp2, C1galt1c1, Or1aa2,
Rtl8b, Ints6l, Rbmx, Snord61, Eola1, Mtmr1, Gm14723, Cetn2, Nsdhl, Naa10, Flna, Gdi1, F8, Fundc2, Gk, Pdk3, Klhl15, Zc4h2, Nono, Taf1, Gm19200, Jpx, ENSMUSG00000099189, Rlim, Tent5d,
Chmp1b2, ENSMUSG00000093916, Hmgn5, Cenpi, Armcx2, Gprasp1, Armcx5, Tceal8, Morf4l2, BC065397, Tmsb15l, Tmsb15b1, Pwwp3b, Mid2, Pak3, Gnl3l, Phf8, Ribc1, Smc1a, Kdm5c, Sh3kbp1, Pdha1, Cdkl5, Cltrn, Gemin8,
Arhgap6, Eif2s3y
